Organism: Homo sapiens
Source: Enrichr library Transcription Factor PPIs
Set type: proteins that physically interact with the named protein or belong to its complex

Genes (109):
- XRCC5 (X-ray repair cross complementing 5)
- CDC20 (cell division cycle 20)
- TAF9 (TATA-box binding protein associated factor 9)
- MTMR2 (myotubularin related protein 2)
- CHL1 (cell adhesion molecule L1 like)
- HSF2 (heat shock transcription factor 2)
- CAMK2A (calcium/calmodulin dependent protein kinase II alpha)
- DR1 (down-regulator of transcription 1)
- MAPK9 (mitogen-activated protein kinase 9)
- ENO2 (enolase 2)
- MID2 (midline 2)
- MTA1 (metastasis associated 1)
- TTI2 (TELO2 interacting protein 2)
- SUB1 (SUB1 regulator of transcription)
- SIRT1 (sirtuin 1)
- REPS1 (RALBP1 associated Eps domain containing 1)
- DTD1 (D-aminoacyl-tRNA deacylase 1)
- CEBPB (CCAAT enhancer binding protein beta)
- TAF5 (TATA-box binding protein associated factor 5)
- HSPB2 (heat shock protein family B (small) member 2)
- SUMO2 (small ubiquitin like modifier 2)
- AAMP (angio associated migratory cell protein)
- CTPS2 (CTP synthase 2)
- SYMPK (symplekin scaffold protein)
- PCGF2 (polycomb group ring finger 2)
- LRSAM1 (leucine rich repeat and sterile alpha motif containing 1)
- MAPK1 (mitogen-activated protein kinase 1)
- GOPC (golgi associated PDZ and coiled-coil motif containing)
- PPID (peptidylprolyl isomerase D)
- PTGES3 (prostaglandin E synthase 3)
- CDC6 (cell division cycle 6)
- CAMK2B (calcium/calmodulin dependent protein kinase II beta)
- HDAC2 (histone deacetylase 2)
- SMARCA4 (SWI/SNF related BAF chromatin remodeling complex subunit ATPase 4)
- BUB1 (BUB1 mitotic checkpoint serine/threonine kinase)
- TAF7 (TATA-box binding protein associated factor 7)
- SMARCB1 (SWI/SNF related BAF chromatin remodeling complex subunit B1)
- DENND5B (DENN domain containing 5B)
- HSPB1 (heat shock protein family B (small) member 1)
- HSP90AA1 (heat shock protein 90 alpha family class A member 1)
- HSBP1 (heat shock factor binding protein 1)
- DAXX (death domain associated protein)
- RELA (RELA proto-oncogene, NF-kB subunit)
- FPR1 (formyl peptide receptor 1)
- CDK6 (cyclin dependent kinase 6)
- FKBP4 (FKBP prolyl isomerase 4)
- ARPC1B (actin related protein 2/3 complex subunit 1B)
- GTF2A2 (general transcription factor IIA subunit 2)
- SUMO3 (small ubiquitin like modifier 3)
- CBS (cystathionine beta-synthase)
- TBP (TATA-box binding protein)
- PLIN3 (perilipin 3)
- CSNK2A2 (casein kinase 2 alpha 2)
- MAPK3 (mitogen-activated protein kinase 3)
- STUB1 (STIP1 homology and U-box containing protein 1)
- IPO11 (importin 11)
- ZPR1 (ZPR1 zinc finger)
- PRKCQ (protein kinase C theta)
- CDC40 (cell division cycle 40)
- RPRD1A (regulation of nuclear pre-mRNA domain containing 1A)
- SUMO1 (small ubiquitin like modifier 1)
- BTF3L4 (basic transcription factor 3 like 4)
- MAPK10 (mitogen-activated protein kinase 10)
- PRKDC (protein kinase, DNA-activated, catalytic subunit)
- SRP9 (signal recognition particle 9)
- CSNK2A1 (casein kinase 2 alpha 1)
- RALBP1 (ralA binding protein 1)
- CHST10 (carbohydrate sulfotransferase 10)
- FKBP5 (FKBP prolyl isomerase 5)
- AARS1 (alanyl-tRNA synthetase 1)
- BTRC (beta-transducin repeat containing E3 ubiquitin protein ligase)
- PRKACA (protein kinase cAMP-activated catalytic subunit alpha)
- TPRKB (TP53RK binding protein)
- HSPA4 (heat shock protein family A (Hsp70) member 4)
- PLK1 (polo like kinase 1)
- STAT1 (signal transducer and activator of transcription 1)
- CALU (calumenin)
- GTF2B (general transcription factor IIB)
- MAPK8 (mitogen-activated protein kinase 8)
- YWHAE (tyrosine 3-monooxygenase/tryptophan 5-monooxygenase activation protein epsilon)
- HSPA1A (heat shock protein family A (Hsp70) member 1A)
- MAPKAPK2 (MAPK activated protein kinase 2)
- TAF1 (TATA-box binding protein associated factor 1)
- HDAC1 (histone deacetylase 1)
- STRAP (serine/threonine kinase receptor associated protein)
- ZWINT (ZW10 interacting kinetochore protein)
- CHD3 (chromodomain helicase DNA binding protein 3)
- SURF2 (surfeit 2)
- DNAJB1 (DnaJ heat shock protein family (Hsp40) member B1)
- PCLAF (PCNA clamp associated factor)
- HSPA8 (heat shock protein family A (Hsp70) member 8)
- ATF3 (activating transcription factor 3)
- GSK3B (glycogen synthase kinase 3 beta)
- CAMK2G (calcium/calmodulin dependent protein kinase II gamma)
- ANKMY2 (ankyrin repeat and MYND domain containing 2)
- CDK2 (cyclin dependent kinase 2)
- RPS6KA3 (ribosomal protein S6 kinase A3)
- UBC (ubiquitin C)
- MAPK14 (mitogen-activated protein kinase 14)
- CAMK2D (calcium/calmodulin dependent protein kinase II delta)
- CREBBP (CREB binding lysine acetyltransferase)
- FILIP1 (filamin A interacting protein 1)
- NCOA6 (nuclear receptor coactivator 6)
- XRCC6 (X-ray repair cross complementing 6)
- GSK3A (glycogen synthase kinase 3 alpha)
- MAD2L1 (mitotic arrest deficient 2 like 1)
- DHPS (deoxyhypusine synthase)
- HSPA1B (heat shock protein family A (Hsp70) member 1B)
- UBE3A (ubiquitin protein ligase E3A)

Gene set: HSF1
